Organism: Homo sapiens
Source: Harmonizome dataset CTD Gene-Chemical Interactions
Set type: chemical
Association: gene-chemical associations by manual literature curation
Measurement: association by literature curation

Genes (37):
- HIF1A (hypoxia inducible factor 1 subunit alpha)
- MAPK1 (mitogen-activated protein kinase 1)
- AKT1 (AKT serine/threonine kinase 1)
- SRC (SRC proto-oncogene, non-receptor tyrosine kinase)
- PPARG (peroxisome proliferator activated receptor gamma)
- CASP8 (caspase 8)
- TNF (tumor necrosis factor)
- HMOX2 (heme oxygenase 2)
- BCL2 (BCL2 apoptosis regulator)
- VCAM1 (vascular cell adhesion molecule 1)
- RELA (RELA proto-oncogene, NF-kB subunit)
- NFKB1 (nuclear factor kappa B subunit 1)
- HMOX1 (heme oxygenase 1)
- IL10 (interleukin 10)
- NOS2 (nitric oxide synthase 2)
- NFKBIA (NFKB inhibitor alpha)
- STAT1 (signal transducer and activator of transcription 1)
- IFNG (interferon gamma)
- TNFRSF1A (TNF receptor superfamily member 1A)
- MPO (myeloperoxidase)
- ICAM1 (intercellular adhesion molecule 1)
- AGT (angiotensinogen)
- ALB (albumin)
- ADIPOQ (adiponectin, C1Q and collagen domain containing)
- BIRC3 (baculoviral IAP repeat containing 3)
- CASP3 (caspase 3)
- SOD2 (superoxide dismutase 2)
- IL18 (interleukin 18)
- IL6 (interleukin 6)
- NCF1 (neutrophil cytosolic factor 1)
- NFE2L2 (NFE2 like bZIP transcription factor 2)
- IL1B (interleukin 1 beta)
- MAPK3 (mitogen-activated protein kinase 3)
- FASLG (Fas ligand)
- TP53 (tumor protein p53)
- BAX (BCL2 associated X, apoptosis regulator)
- CDKN1A (cyclin dependent kinase inhibitor 1A)

Set: zinc protoporphyrin
A metalloprotoporphyrin that has formula C34H32N4O4Zn. (Chemical Entities of Biological Interest Ontology, CHEBI_28783)
Link: http://ctdbase.org/detail.go?type=chem&acc=C017803
